pyrimidine nucleotide biosynthetic process
Candida tropicalis MYA-3404, Gene Ontology annotations

The chemical reactions and pathways resulting in the formation of a pyrimidine nucleotide, a compound consisting of nucleoside (a pyrimidine base linked to a deoxyribose or ribose sugar) esterified with a phosphate group at either the 3' or 5'-hydroxyl group of the sugar.

Identifier: GO:0006221
Synonyms: pyrimidine nucleotide anabolism; pyrimidine nucleotide biosynthesis; pyrimidine nucleotide formation; pyrimidine nucleotide synthesis
Parent terms: is a pyrimidine nucleotide metabolic process; is a nucleotide biosynthetic process; is a pyrimidine-containing compound biosynthetic process
Child terms with annotated genes: pyrimidine ribonucleotide biosynthetic process (3); pyrimidine deoxyribonucleotide biosynthetic process (2)
Aspect: biological process
Evidence codes: IEA electronic annotation

Genes annotated directly (1):
- URA7 (CTP synthase): acts upstream of or within, IEA

Further genes annotated to more specific terms (5):
YNK1 URA3 URA1 CTRG_03468 CDC21
